Organism: Homo sapiens
Source: miEAA, HMDD precursor

microRNAs (9):
- hsa-mir-155
- hsa-mir-885
- hsa-mir-143
- hsa-mir-338
- hsa-mir-21
- hsa-mir-320a
- hsa-mir-20a
- hsa-mir-205
- hsa-mir-17

microRNA set: Carcinoma, Salivary Adenoid Cystic
